Disease: multiple acyl-CoA dehydrogenase deficiency
Species: Saccharomyces cerevisiae S288C
Database: Alliance of Genome Resources disease annotations
Description: An inherited metabolic disorder characterized by the body's inability to break down proteins and fats to produce energy. It is a disorder of fatty acid, amino acid, and choline metabolism and has an autosomal recessive inheritance pattern. It has material basis in mutations in the ETFA, ETFB and ETFDH genes. It presents three clinical phenotypes: a neonatal-onset form with congenital anomalies (type I), a neonatal-onset form without congenital anomalies (type II), and a late-onset form (type III). The neonatal-onset forms are usually fatal.
Identifier: DOID:0060358
Synonyms: Electron Transfer Flavoprotein Deficiency; electron transfer flavoprotein ubiquinone oxidoreductase deficiency; ETHYLMALONIC-ADIPICACIDURIA; Ethylmalonic Adipic Aciduria; Ethylmalonic-Adipic Acidurias; MADD
Parent terms: is a mitochondrial metabolism disease; is a amino acid metabolic disorder
Evidence codes: IEA electronic annotation; ISS sequence or structural similarity

Associated genes (4):
- FLX1 (flavin adenine dinucleotide transporter FLX1): implicated, ISS based on SLC25A32 (Hsa) PMID:16165386
- CIR1 (Cir1p): implicated via orthology, IEA based on ETFB (Hsa)
- CIR2 (electron-transferring-flavoprotein dehydrogenase): implicated via orthology, IEA based on ETFDH (Hsa), Etf-QO (Dme)
- AIM45 (Aim45p): implicated via orthology, IEA based on ETFA (Hsa)
